Organism: Homo sapiens
Source: ChEA3 tissue library, hematopoietic
Content: genes co-expressed with the factor in samples of this tissue

Co-expressed genes (300):
LGR5, NES, TBX3, SPRY4, PFN2, DBN1, DOK4, ADAMTS19, TUBB2B, PCDHA12, MAP1B, CDH24, TBX2, AC009336.19, TEAD1, L1CAM, HOXD4, NEFL, PCDHGC4, TENM3, MEX3A, OLFM2, RP11-359E7.3, NRCAM, PXDN,
FAM163B, PCDHGC3, CRABP2, ANTXR1, SFRP1, DAB2IP, TUBB3, CH17-140K24.5, NPY2R, SNX7, HOXC5, RGS5, CNTFR, PCDHA11, UNC5B, SHC3, KLHDC9, CACNG7, CCND1, PHOX2B, SCARF2, INA, UCHL1, MYO1B, RBFOX2,
ANK2, PRPH, HOXD9, PHF21B, NEFM, STMN2, MAB21L1, HMX1, PHYHIPL, TRIM67, TAGLN3, MARCHF11, FERMT2, PCDHB6, HOXC8, TH, VANGL2, PLPPR4, RP11-415I12.2, VAX2, TFAP2B, CHGA, HOXD8, HRH3, ADAMTS9,
AC009014.3, PHOX2A, SEMA6C, TLX2, HSPB8, COL26A1, TUB, SLC18A3, HAND2, MAP2, PCDHA8, DDC, NMNAT2, WLS, MYCN, KAZALD1, GRIA2, ELAVL4, DIO3, DPYSL4, ELFN2, MAB21L2, CDK5R2, PRSS12, SNAP91,
KIF5C, FAM167A, DISP3, RP11-656G20.1, GPRIN1, CPLX2, NSG2, CEND1, VGF, GNAO1, VIP, PLPPR5, RIMS4, NACAD, SYN2, DCHS1, CELF3, GAL3ST3, SRRM3, FAIM2, FBXL7, BAMBI, FABP6, NKAIN1, SCG2,
HAND1, CRMP1, PRRX2, NUAK1, IGFBPL1, ST8SIA2, GJA1, TPBGL, PDZD4, COL5A1, HOXC4, NLGN4X, ADAM23, APP, CLVS2, APLNR, SERPINH1, PCDHB4, PCDH18, COL4A2, FLRT3, LAMC1, SLITRK6, B4GALNT4, DQX1,
GAP43, TBC1D16, SMAD6, ARHGEF25, IGSF9B, ATOH8, SYNPO2, MMP2, SCRT2, MACROH2A2, MARK1, CHST8, PITX2, PCBP4, DDR2, RTL5, SHISA3, EMILIN1, NCS1, C14orf132, SLC6A15, LAMB1, INSM2, TBX20, DKK1,
COL5A2, FIBIN, TCEAL7, TWIST1, SLCO2A1, SOX17, SEPTIN10, AMOTL2, FTH1P2, SNAP25, COL4A1, TAFA5, GATA4, PLCG1, HSPA12A, CNTN2, TMEM198, ARMCX2, ODAM, PODXL, PDGFRB, SHC1, CAMSAP2, RHOBTB3, ITGB1,
SALL1, SEPTIN9, XKR7, RAI2, PRTG, IQCJ-SCHIP1, EVX1, GATA6, EDNRA, GPR50, MMP14, SCG5, ISM1, KB-1269D1.8, FBP2, PCDHA2, MXRA7, FSTL1, COL11A1, RASD1, PTMS, RIMBP2, DPT, TRIO, FKBP10,
RP11-834C11.12, KIF21A, KLC2, HOXD3, COL22A1, FBN2, TEAD2, SCGN, PTPN21, SCRT1, NKX1-2, CHRM2, GREM1, MLLT11, GLI3, SH3PXD2B, PCOLCE, PTN, BMP4, LEF1, CLDN6, SHISA6, FAM222A, DKK3, CACNG4,
ADGRB2, DIP2C, POPDC3, FN1, GRIN1, KIF26B, CLMP, SYNDIG1, TCL1A, GLDC, MTUS1, JPH4, MYL7, CDH11, FSCN1, ADGRL2, S100A13, ATP1A3, KRT16P1, MSANTD3-TMEFF1, CCDC89, SMARCA1, OR7E101P, CD276, BCHE,
SOX9, DIPK1C, KITLG, SP6, SFRP2, IRS1, SPSB1, UNC5C, ASCL1, INSRR, ENG, COX8C, LIN28A, LRRN1, LRRC17, PCGF2, RPRM, KCNC1, PCDHAC2, IGFBP5, SEZ6L2, NINL, MATN3, FEV, RASL11B

Transcription factor: ZNF423 (zinc finger protein 423)
